Organism: Macaca mulatta
Source: Gene Ontology annotations
Aspect: molecular function
Evidence codes: IBA biological aspect of ancestor; IEA electronic annotation

Genes annotated directly (5):
- LTC4S (leukotriene C4 synthase): enables, IBA
- MGST3: enables, IBA
- ALOX5AP (arachidonate 5-lipoxygenase activating protein): enables, IBA
- GSTK1: enables, IEA; IBA
- MGST2: enables, IEA; IBA

Genes annotated directly: enables, IBA; IEA (6):
- GPX4
- GPX8
- GPX7
- GPX2
- GPX3
- GPX1

Genes annotated directly: enables, IEA (9):
CP GPX5 GSTM4 PRDX6 PTGES MGST1 CLIC2 GSTP1 GPX6

GO term: glutathione peroxidase activity
Catalysis of the reaction: 2 glutathione + H2O2 = oxidized glutathione + 2 H2O.
Identifier: GO:0004602
Parent terms: is a peroxidase activity
